Organism: Caenorhabditis elegans
Source: WormBase anatomy annotations

Genes expressed here (33):
- acr-2 (Acetylcholine receptor subunit beta-type acr-2): WBPaper00060815
- bnc-1 (Basonuclin zinc finger protein homolog): WBPaper00050590; WBPaper00051453
- ceh-6 (Homeobox protein ceh-6): WBPaper00004617
- cho-1 (High-affinity choline transporter 1): WBPaper00049020
- ddr-2 (Discoidin domain-containing receptor tyrosine kinase B): WBPaper00046717
- del-1 (Amiloride-sensitive sodium channel subunit alpha;Degenerin del-1): WBPaper00003757; WBPaper00051453
- egl-44 (TEA domain-containing protein;Transcription enhancer factor-like protein egl-44): WBPaper00055360
- exc-7 (RRM domain-containing protein): WBPaper00058767
- fax-1 (Nuclear hormone receptor family member fax-1): WBPaper00003941
- flp-11 (SPLDEEDFAPESPLQ-amide): WBPaper00024197
- frpr-7 (G-protein coupled receptors family 1 profile domain-containing protein): WBPaper00055565
- gab-1 (Gamma-aminobutyric acid receptor subunit beta): WBPaper00050266
- glr-4 (GLutamate Receptor family (AMPA)): WBPaper00046717; WBPaper00060815
- glr-5 (GLutamate Receptor family (AMPA)): WBPaper00004567
- ilys-5 (lysozyme): uncertain, WBPaper00049981
- inx-8 (Innexin-8): WBPaper00034741
- lgc-36 (Ligand-Gated ion Channel): WBPaper00050266
- lgc-37 (Ligand-Gated ion Channel): WBPaper00050266
- lin-29 (C2H2-type domain-containing protein;Zinc finger transcription factor lin-29): WBPaper00055982
- lin-41 (Protein lin-41): WBPaper00061922
- madd-4 (Protein madd-4): WBPaper00040335
- npr-6 (G-protein coupled receptors family 1 profile domain-containing protein): WBPaper00055565
- ser-2 (G-protein coupled receptors family 1 profile domain-containing protein;Tyramine receptor Ser-2): WBPaper00006180
- sng-1 (Synaptogyrin homolog 1): WBPaper00004838
- srb-16 (Serpentine receptor class beta-16): WBPaper00051449 | uncertain, WBPaper00053510
- srh-15 (Serpentine Receptor, class H): WBPaper00060815
- sri-18 (Serpentine Receptor, class T): WBPaper00053510
- sup-1 (Protein SUP-1): WBPaper00041593
- syg-1 (Ig-like domain-containing protein;Synaptogenesis protein syg-1): WBPaper00033047
- unc-17 (Vesicular acetylcholine transporter unc-17): WBPaper00049020
- unc-3 (Transcription factor unc-3): WBPaper00046717
- unc-4 (Homeobox protein unc-4): WBPaper00002281; WBPaper00004594; WBPaper00044613; 1 more
- unc-8 (Degenerin unc-8): WBPaper00046717; WBPaper00060815

Genes expressed here: WBPaper00060123 (20):
- ceh-100 (Homeobox domain-containing protein)
- ceh-18 (Homeobox protein ceh-18;POU domain protein)
- ceh-20 (Homeobox protein ceh-20)
- ceh-21 (Homeobox protein ceh-21)
- ceh-30 (Homeobox protein ceh-30)
- ceh-38 (Homeobox protein ceh-38;One cut domain family member)
- ceh-39 (Homeobox protein ceh-39)
- ceh-41 (Homeobox domain-containing protein)
- ceh-44 (Homeobox protein cut-like ceh-44)
- ceh-48 (One cut domain family member)
- ceh-58 (Homeobox domain-containing protein)
- ceh-74 (Homeobox domain-containing protein)
- ceh-82 (Homeobox domain-containing protein)
- ceh-88 (Homeobox domain-containing protein)
- ceh-89 (Homeodomain-only protein)
- irx-1 (Putative iroquois-class homeodomain protein irx-1)
- nsy-7 (Transcription factor nsy-7)
- unc-62 (Homeobox protein unc-62)
- zag-1 (Zinc finger E-box-binding homeobox protein zag-1)
- zfh-2 (Zinc Finger and Homeobox;Zinc finger homeobox protein 4;Zinc finger protein)

Structure: SABVR
Ring interneuron, anteriorly projecting process that runs sublaterally, synapses to anterior body muscles in L1
Identifier: WBbt:0004997
Parent terms: is a SAB; is a retrovesicular ganglion neuron
